Foxd3 (forkhead box D3)
Rattus norvegicus, TransmiR v3, literature

Activated microRNAs (1):
- rno-mir-214: PC12, ChIP, Luciferase reporter assay; PMID 31959866
